fatty-acyl-CoA biosynthetic process
Bos taurus, Gene Ontology annotations

The chemical reactions and pathways resulting in the formation of a fatty-acyl-CoA, any derivative of coenzyme A in which the sulfhydryl group is in thiolester linkage with a fatty-acyl group.

Identifier: GO:0046949
Synonyms: fatty acyl CoA biosynthetic process; fatty-acyl-CoA anabolism; fatty-acyl-CoA biosynthesis; fatty-acyl-CoA formation; fatty-acyl-CoA synthesis
Parent terms: is a fatty-acyl-CoA metabolic process; is a acyl-CoA biosynthetic process; is a fatty acid derivative biosynthetic process
Child terms with annotated genes: long-chain fatty-acyl-CoA biosynthetic process (5); propionyl-CoA biosynthetic process (1)
Aspect: biological process
Evidence codes: IBA biological aspect of ancestor

Genes annotated directly (1):
- GCDH (glutaryl-CoA dehydrogenase): involved in, IBA

Further genes annotated to more specific terms (6):
- ELOVL6 (ELOVL fatty acid elongase 6)
- ELOVL5 (ELOVL fatty acid elongase 5)
- ELOVL7 (ELOVL fatty acid elongase 7)
- ACAT1 (acetyl-CoA acetyltransferase 1)
- ELOVL3 (ELOVL fatty acid elongase 3)
- ELOVL4 (ELOVL fatty acid elongase 4)
